IFITM3
Homo sapiens, miEAA, miRTarBase mature

microRNAs (35):
- hsa-miR-1185-5p
- hsa-miR-1207-5p
- hsa-miR-1294
- hsa-miR-146a-5p
- hsa-miR-221-5p
- hsa-miR-26b-5p
- hsa-miR-3176
- hsa-miR-3198
- hsa-miR-3605-5p
- hsa-miR-3674
- hsa-miR-3679-5p
- hsa-miR-3922-3p
- hsa-miR-4309
- hsa-miR-4316
- hsa-miR-4325
- hsa-miR-4446-3p
- hsa-miR-4638-5p
- hsa-miR-4649-5p
- hsa-miR-4654
- hsa-miR-4656
- hsa-miR-4700-3p
- hsa-miR-4757-5p
- hsa-miR-4763-3p
- hsa-miR-4769-5p
- hsa-miR-486-3p
- hsa-miR-552-3p
- hsa-miR-6132
- hsa-miR-6721-5p
- hsa-miR-6729-5p
- hsa-miR-6741-3p
- hsa-miR-6744-3p
- hsa-miR-6784-5p
- hsa-miR-6836-5p
- hsa-miR-6878-3p
- hsa-miR-8073
